Disease: Familial isolated retinal arteriolar tortuosity
Species: Homo sapiens
Database: Orphanet rare diseases and associated genes
Description: A rare genetic cerebral small vessel disease characterized by isolated marked tortuosity of second-order and third-order retinal arteries with normal first-order arteries and venous system, typically located in the macular and peripapillary area and developing during childhood or early adulthood. The disease may be asymptomatic, although most patients present variable degrees of transient vision loss due to retinal hemorrhage following physical exertion or minor trauma.
Identifier: ORPHA:75326
Parent terms: is a COL4A1 or COL4A2-related cerebral small vessel disease with hemorrhagic tendency

Associated genes (1):
- COL4A1 (collagen type IV alpha 1 chain): disease-causing germline mutation(s), PMID:25228067
